# Thap11

Organism: Mus musculus (genes given as human orthologs)
Source: Harmonizome dataset JASPAR Predicted Mouse Transcription Factor Targets 2025
Set type: transcription factor
Association: target gene-transcription factor associations predicted using known transcription factor binding site motifs
Measurement: association by computational motif search

THAP domain containing 11. The protein encoded by this gene contains a THAP domain, which is a conserved DNA-binding domain that has striking similarity to the site-specific DNA-binding domain (DBD) of Drosophila P element transposases. [provided by RefSeq, Jul 2008] (NCBI Entrez Gene Database, 57215)

Genes (2500):
PRAMEF7 VN1R5 SYCP3 SPIN2B EIF1AY ALYREF ZNF34 KLK1 MSANTD5 PRL FAM9B ZNF429 OR5P2 GBP6 CLDN34 SERPINA3 CWC22 OR4C15 SSX4B OR8K3 LY6S SULT2A1 H2AL3 EXOSC2 CCL21
RBMY1D DEFA6 SERPINB9 CD300LF C1QTNF2 OR5B3 SPOP CD209 TAS2R10 OR8G5 KRTAP4-1 ZNF845 KRTAP13-3 OR2AG2 TRIM5 TAS2R14 MAGEA10 MRGPRX1 SIRPB1 LOC107987479 KRTAP4-5 CYP3A5 PRR23B OR4A16 KLRC1
POTEA ANG BCL2A1 GZMB ZNF233 OR2H1 HSD3B1 OR5H15 COPS2 IFNA7 SMIM44 SLFN11 GSTM1 OR14C36 FBXW12 FYCO1 VN1R4 DYNLT1 RNASE3 KRTAP10-11 SLC6A20 AADACL4 SLC22A9 OR10AG1 OR10A3
ZNF780A OR2AK2 LOC112694756 CD200R1 PRSS2 IL11RA LILRB5 ALKBH6 ZNF724 ACBD6 OR7E24 CES1 H4C15 GAL3ST3 MLXIPL STX4 CHCHD4 TMEM43 KRTAP29-1 TMEM115 NIPSNAP2 OAS1 SNURF INHBE TAF9
OR4F17 CCDC88B OR9I1 GGACT KRTAP15-1 CDCA3 USP5 CCL8 APOL3 SYCP2 AAK1 SERPINA1 USP48 ARTN OR2Y1 ZNF775 MRPL13 UGT1A6 CYP4F2 LRIG1 PHGDH EXTL3 CLEC2D CSRP1 MAGEB6
ORM2 HAUS1 ATP5F1A KCNJ9 FPR2 CXCL3 ANKRD6 VDAC2 RDH16 GARIN1B OR5T2 DSC3 CSTA RGS9BP UPK1A FARSA DNAH7 SIRT6 KRTAP5-2 CMTM1 PCDHB5 KRTAP4-3 OR3A1 GIN1 RMDN1
TMEM278 EPX TMT1A NLRP4 MS4A6A ALPP STX1B PCSK5 TNIP2 SLC25A34 S100A9 INTS9 CDC26 SLC38A1 PEX39 LARS1 TEAD2 SLC4A2 TTLL1 AHCY ZFR ANKRD65 ALDH3B2 SPATA18 TRAPPC4
JOSD2 PP2D1 BTBD3 ST20-MTHFS RAB44 METTL14 OR4C16 IAH1 BIRC2 CCNJL RPL29 BCL11B SEPSECS CCL27 GPN1 SPINK9 GANC HAUS6 SH2D1B HNF1A IL23A B3GNT4 TP53RK NKIRAS1 OR10G9
ACTN4 OR5BS1 OR4D2 PRPF31 TFPT MRPS35 OR6C1 PTPRN DDX59-AS1 TMEM14A TIMM21 UXT OR10AD1 SNRPD3 ASPHD1 TCF20 OR52R1 PKD1L1 SAXO1 KRTAP5-11 MPP3 OR4C45 NALF1 ARHGAP42 KDM3B
DNAJA2 MRPS34 OR10Q1 OR7G2 PCDHB4 H2BC13 GALP PNMA6F GSDMA OR2AP1 POLR2D SOAT2 CKS1B OR4X2 OR5AL1 KRTAP3-3 THBD KLHDC3 H2AB2 OR11H4 PMPCB INAVA ZNF561 KLRB1 ZNF274
UCHL3 THSD8 DFFA OR2T5 MRPL24 CYB561 NEK1 FOXR2 PTTG1 BMPR1B OR4C46 TES INPP5J ARHGAP9 MYH9 SEMG2 SPHKAP PRDX5 RAB43 GIMAP1 ZBTB45 BCL10 SRP54 NUP50 ACVR1C
BGLAP OR2D2 PRSS55 CYP2J2 CPT1C UNC93A ERICH1 TAC4 REG1B CTDSPL CES3 SP8 TMEM260 DYDC1 KERA SLC25A52 PRPS1L1 SLC6A19 LRRC23 TMEM167A AP2S1 UPF3B PHF11 OR5AN1 SYMPK
CYP4B1 HNRNPC GPKOW PRPF4 SNX17 SIRT4 BABAM1 TASP1 CDK5RAP1 PIGU ZNF747 NLRP5 ZFP1 CLPB SPPL2A FTSJ1 ZSWIM9 SNRPA MDH1 WDPCP PRMT5 ZNF169 GSDMC CPOX ZNF768
HP1BP3 CDK5RAP2 SCAF1 MRPL52 CYCS LGALSL DEFB131B ATF7IP TMEM212 PEDS1 ZFP62 CCP110 SLC22A6 PNKD AIPL1 PLEKHM2 LDHD MPG IL27 RIN2 RUBCNL TMEM52 IFT52 PGC DUSP9
NANS SMPD3 SAMD14 GC TEDDM1 SGO2 EIF2B5 NCAPG CPNE2 HOXC13 CPLX4 CLEC10A MAT2B ARFGAP3 PRSS53 OR4E1 SEMA3B SLC45A1 HCAR3 CCDC9B SPIN4 NKX2-2 RNF168 ZFAND2A HIP1
CDH6 SLFN12L SEC22A ATAT1 SPATA31H1 NUP160 UBALD1 PSMA4 SNAP29 GNPTAB DRAM1 NDUFB6 FBXO34 FAM3D PI4KA BTG4 SPINT2 RRP1B DNAJC14 OR2T8 SENP1 POT1 RAMAC TRAF3IP3 CDK5
GPR55 KLHL17 DRC11L ANKRD24 CSTB ANXA4 PCTP KPRP RPS23 SPATA17 C1QBP ZC3HC1 EIF4A3 SERPINB6 RORA TFPI2 ITPRIPL1 SVIP TAPBPL HEATR4 CTDSP1 NFE2L1 SLC28A2 TIRAP ANGPTL6
ACOT12 IZUMO1R IL17RB APOBEC3H TOX4 MRPL34 STRN DPPA4 OSTC OR51F1 MRPL11 MYF6 CCDC174 SACK1B SLCO1B1 EXOC3L1 PIM2 TSEN34 PLA2G5 MS4A3 IFNK HOXC10 LCA5 CCM2L MIER3
ZZZ3 EIF4EBP3 HBA2 NPL TP53INP1 GPR152 GSTP1 SCN7A HAVCR1 DNAAF3 BOC PTX3 SEPHS2 GRINA CTTN PPIP5K2 ISOC2 ARL14EP DSE TAS2R13 AUH NOTCH3 POLE4 FAM111A PLPP6
SPAG16 CDK2AP1 HAO2 DMTN GDA NAT8 CTAG1B PRKCSH DHX37 LCLAT1 PADI3 DZANK1 HDAC7 HOXC5 ZNF322 CDC20 IL36G SCIMP HTR1F PRKAG1 PZP TAF9B CNMD BDP1 RNF113A
SPTBN2 LYN OTX1 OR56B4 GOLT1A SCN10A ERBIN RNASET2 DPY19L4 NANOS3 BLK TMEM150B OR8B3 VPS37D AOC1 MLKL ADAM20 TOP2A BRSK1 GNG10 SLC25A12 ACAA2 SERPING1 ZKSCAN4 LCE5A
TAS2R46 MAGI2 SMG6 SRR OR5T3 MAP1LC3A CCDC87 CCS MICOS13 NOL6 FAM110A LTN1 PGPEP1 APBB1 PTGS1 CAPN9 RXFP4 UNC93B1 SH3D19 MMAB OR6Y1 FCN1 OSBPL9 AP5M1 CSF2RB
XRCC4 DLX4 SH2D2A PIGO CLDN25 ODF2L DIRAS2 FGF23 TMPRSS2 ZNF395 ARL5B MMP14 MC3R CSNK1D DEFB105B CLCNKA BEND6 OR13A1 EPHA10 ENPEP KRTAP11-1 TBCEL DPYS BEX2 TCL1B
KRT2 OR5AC2 SERPINA12 VRTN PLPPR3 TUBB4B EXT2 VRK1 MNDA EHMT2 SERPINI1 PDCD10 NDC1 BTRC HMBOX1 GPR108 BUB1B ZNF45 TIMM13 EIF2B4 ZNF354C UNK NPRL2 GMPPA THTPA
DYNLT4 ZNF286A ARPP19 PRCC HIKESHI PEX26 TEX13D R3HDM1 ZRANB3 ASXL1 LLGL1 IFRD2 CC2D1A BRME1 INVS MS4A7 PEMT SEC11C BUB3 ZFP28 RTN2 FBXO46 BEND7 KIF5C NOP14
TMEM59 TUFM ZNF454 FAM53C MEN1 DDX11 CYP1A1 ING3 PANK3 FEM1C HACE1 THYN1 ACAD8 KCTD17 ZSWIM8 POLK TIAL1 MAN1A1 TRUB1 SLC2A10 CDC34 RCN3 MVD STAT3 ABCD1
BCAP31 C1R PRKAB1 SRARP SLC35B4 NDUFAF1 ADCK1 ANAPC13 TINAGL1 COMMD6 PYGM RNF121 XNDC1N APOA1 SESN1 CEP57L1 KCTD21 WDTC1 BACE1 HEBP1 FAM234B MITF FXR2 MYO1E NLRP9
FAM90A19 CATSPERD NCF2 CFAP20DC TMEM87A ATP10B SLC2A2 UGT1A3 MAGED2 VSX1 TXLNB PDPK1 DENND2A CST9L C1GALT1 HERC2 XPNPEP1 GDAP1L1 VIPAS39 CYB5R1 SAXO5 RNASEH2C UBA5 NMUR1 RCCD1
LMTK3 MRGBP SAP18 TTF1 TSPAN2 CYP27B1 G6PC2 RNF7 ZFYVE1 BARX2 TMEM209 SSMEM1 PXDN MORF4L2 BSN CPVL ZNF892 SLC35F6 RPS13 RBM25 CDCA7L TIMM22 ULK1 STK4 SAMD4A
OR2A4 TLN1 IL13RA1 GALK2 ABCC3 MRPL33 PCSK4 UQCC3 TRIM6-TRIM34 STK39 ZBTB9 NBR1 PNMA1 CD79B GABPB2 FAM171B NAALAD2 CNRIP1 PTPRN2 QPRT KIF18A METTL15 CLEC4C GORASP2 PTPN14
SAMD9L GUCD1 LGALS3 BAX OR8B12 NELFE SKIC2 CPSF3 KCNIP3 MMP27 SERPINF1 ADGRA2 METTL4 LAX1 ENAM ZSCAN20 NPY1R ADAP1 KCNJ4 SLC7A4 IQANK1 SPINK8 KCNK10 COX17 EXOSC4
PIGQ NHLRC4 NIF3L1 DCAF8 NODAL NOC3L CCNH MRPS2 CELF3 PSMD1 BATF2 C1QTNF5 HSPE1 LIMK2 TNKS WNT2 CYP2F1 LAMC3 EME2 PLEKHD1 LMOD1 JKAMP STRIP2 SAE1 PKN1
ISG20L2 METTL25B UQCRC1 SNRPC RAB3B PTPDC1 SPATA31F1 NRM COG1 VAMP4 SLC2A5 GUK1 RIPOR2 MS4A18 BEND2 CXCR5 DPP3 BTBD18 CEP19 PIGX PUM3 KLK6 TRA2A OR5K4 PDE4DIP
SMPD2 PRICKLE3 PPIL6 ATP8B4 DEFB136 RNASE12 SNCG CEP295NL GGT5 HSPA13 ATOSA AKIP1 DENND2B NHSL3 CNDP2 RBM12B MYCN VAT1 SLC7A7 TOB2 RCC1 TRMT112 KIAA0513 DAND5 HSF2BP
CELSR2 TJAP1 TEKT4 ARPC2 SLC35H1 DEDD RAB11FIP4 IL34 SIN3A OR6C76 GPS2 ZCCHC12 CCDC78 PRDM14 MGMT PROCA1 KNG1 DYSF GBP2 GABARAPL2 INKA1 ZNF804A DPH2 DNAJC15 ACOX2
TUBGCP5 PSD3 TAC3 OR4B1 KDM8 ARHGEF15 HR COXFA4L2 TTC39A MMP1 SELENOW RBM45 EQTN PTK2B DCUN1D1 RWDD3 LY6L PDCD4 DYNC2H1 DCUN1D5 HRNR OR5K3 TTC38 SUN2 SPOCD1
TICRR NR1H2 CIAO1 OLFML1 DESI2 CEP20 AATF SENP7 PRR18 PGLYRP1 HGFAC CR1 TAF5L URB2 TMSB10 CTSA PKMYT1 DSPP MARCHF1 CLPSL2 EIF4EBP1 TUBG2 PAGR1 KCNJ11 LPCAT4
LYZL2 PCDHA9 INPPL1 OR56A4 TACR1 IP6K3 SAV1 ADGRL3 HOXB2 TMEM213 OR51Q1 PPID GET3 ZNF580 AAGAB ASDURF IQGAP2 IDUA PSMB10 NLRP3 TMEM232 PGAP1 DNAAF4 ANXA8L1 TPD52
ITGB5 WDR90 B9D2 B3GAT3 CSRNP2 KRTAP4-12 SLC60A2 RNF40 CFAP119 ABRA ADAT1 GJA10 LRRC74A IFIT1B ISG20 PCYT1A OR1Q1 METTL27 NRDE2 KCNN4 CHMP2A GPR161 BTBD6 FTCD BRCC3
ATXN2 RNASE10 FAM114A1 ANXA9 DPP10 TRAF7 C8B TNKS2 ACY1 CALM3 ZNF121 PPP1R16A PDE4C HSPA9 YWHAZ COA4 YPEL1 CNKSR3 MRPL38 OR4D1 TTC9C IGSF10 ABHD16B H2AC4 CCT8L2
SLC35C1 FBXO32 ACYP2 PDZD2 GRK3 SNX21 MRPL18 CMPK2 WBP1 SIAE FLG DERA PEX14 CYP4F12 IL2RB CILP2 CARMIL1 SLC60A1 OR52I1 ITM2C SMIM40 ZFP14 GOLM1 CCN4 SPNS1
TECR TLCD4 FXYD2 CD300C IQCF5 RADX CDH19 CHDH SECTM1 SYN3 LGALS12 NDUFA1 RBM22 PNLDC1 GPR137B PET117 KAT14 CARD10 SETD2 METTL1 EEF1AKMT3 SENP2 PRIMPOL CFAP92 GABRE
CBLL1 TMOD2 TBC1D22A MCCC2 MAPRE2 DPY19L2 OR11H7 EDNRA LRFN4 GPRIN2 TNFAIP8L2-SCNM1 LYSMD1 SLC6A4 LIN9 CYP4V2 OR8H3 CLEC4M BACC1 PLCL1 PLEC PRKCZ SLC66A1 ERLIN1 DEPDC1 AP3M1
AMER1 MRPL40 MCM10 GABRB1 SAT2 CENPM RBFOX2 NDUFA8 COL26A1 CAMLG HOXA1 EFCAB7 AMH SLC25A14 OSGIN2 CHMP5 GHSR NR1I3 PCDH7 AUP1 EVPL ATP12A SLC35F5 POLR2J3 LRRC75A
HDAC1 CPT1B MYD88 MBIP POLR1H OR4K1 LOC390937 PSEN1 RTF1 PCDH10 SLPI SRP68 FABP6 CLRN2 RAPGEF2 TRAM1 PHKA1 TMEM86B GTF2H5 SERAC1 POGLUT1 RALB ANGPTL1 SLC25A26 AKAP8
RBM4 RNASEH1 IL10RB CNTFR SLC22A16 SIGLEC1 HAND2 DIXDC1 UPF2 TFCP2 CASP1 GYS1 ZUP1 NKIRAS2 NKX2-6 ATP13A3 GPR21 SLC30A2 GCHFR CCDC179 ATP1B1 YIF1A FBXO42 MSL1 CCDC198
KCTD20 PHPT1 PTK6 PCDHA4 OR4K15 TEX12 TNIK ADAM8 COX6B2 TAMALIN PAPPA2 SLC14A1 SLC26A6 ROMO1 MCM7 SMOC1 GCNT1 RBPJ ENPP7 SFT2D1 PDIA4 CD200 SULT1C4 BLZF1 AGO1
SPDL1 FRAT1 DPEP2 FSTL3 OR10H3 LINC02560 OR5M3 ZFYVE26 RAB8B RALGAPA1 KRT5 IER2 PHYH BRDT CCN5 PNPLA8 NLK LHX8 CCDC25 ACLY DOLPP1 COX8A APEH EED SSH3
NDUFV2 CLEC4G ANKRD11 SIX6 RGL3 CMBL COLEC12 COX7B2 BHMT USP36 ATPAF2 LTBP1 NPY4R2 TAS2R38 C1S IPCEF1 GLT8D2 NUP214 RXFP1 SAPCD1 NDUFB7 PPP1R11 ALKBH1 SLIRP XYLB
LYPD2 ATP2B4 RGS11 ANKRD46 OR9G9 CCNG1 OR5A2 FUOM ZNF566 GINS4 TCEA3 VDR ERCC6L FOXA3 RRS1 LYSMD4 RPL36AL PRSS50 DHX34 IFITM10 TMEM123 OR51V1 PHAX IPPK ACOT1
SERPINB1 H2AP RUNX3 NGEF GARIN5B CES2 DUSP12 AKR1B10 GEMIN7 COLEC10 AGXT TUBAL3 OR4C11 PRPF38B KCNH8 CCER1 GGT6 ZKSCAN2 LRRFIP1 CCDC90B GABRG1 ATP2B3 MARCKS OR4S2 TRPC5
RIC3 TTC29 SLC22A7 EDC3 SNRPB2 SEC14L3 ENOX2 OR52A5 CABYR IGFBP6 DEDD2 HEY1 HRK BIRC6 SUPT20HL2 PTPN3 ANKDD1B CYP2S1 NAPRT OR4D6 KRT17 SETD6 SNAP25 FZR1 CDC42SE2
ID1 FAM181A ONECUT3 OR2L13 DBNL PSMA7 ANKRD37 PLEKHO1 HIVEP3 AP1S1 CDH8 POU3F1 KLF12 DUSP19 CNFN EML3 ASB15 UQCC5 CIZ1 OR2A1 SMYD3 ECI2 TRIM36 JPH2 PARD3
DPH6 EPHX3 RSBN1L TRNAU1AP FGD3 PTGES3 SHISAL2B KLK8 NSMCE2 WASHC5 ZMAT4 BRWD3 AMIGO3 NPR2 CYP1A2 WFIKKN2 NIPBL EPHA8 ACKR4 DAO CTSC ALKBH3 INO80D IL18BP LPL
CRYGC TMEM238L E2F8 RPL15 GALNTL6 HAMP FXYD4 OR10C1 FANCD2OS LPAR6 ARHGDIG COMMD7 GSTM2 MYBPH CATSPERE ZNF296 RAD17 OR10H2 RPE65 TTC7B ENTPD4 MED28 RGN PER1 POLR3F
THEM4 PRR11 ZBTB14 FXR1 KIF20B OR52N2 IFNGR2 SPINK13 PRKD2 POLR2M CRYBA2 CFAP74 USP22 S1PR4 SORCS1 SYTL1 ANKS6 BPNT2 SYT1 MPP2 SEC61G AP4M1 DNMT3A CREB3L4 IKZF2
RPL38 ENPP5 FGF13 FSCN1 TRIM58 SPAG6 MPZL1 PRORP RPL28 VGLL3 EFNB3 GXYLT1 SPRY1 SPRYD4 HTR2B OR8K5 KCTD14 PLEKHB2 MX1 OR56B2 WFDC2 BMP10 USP35 RNF215 SLC39A10
TLE2 CEP97 SLC25A2 IZUMO3 EFHB COL17A1 IL17F IL18 BCO2 HECA CHCT1 MOB1B MBTPS2 STX7 NUTM1 ARMC7 FSCN3 TBL2 PSMD3 NRARP IRGM OR14A2 CAPN11 CS M6PR
HCFC1R1 THOC6 NUDT13 ZNF317 NFXL1 ZNF510 COPS7B LETM1 DNAJC17 PHF23 ST3GAL2 RPP30 CRTC2 ARMH3 SDCCAG8 TFEB ATG4A PRKCI AHSA1 SMARCAL1 SLC27A4 NDUFA3 DCAF1 IRF2BP1 CYB561D2
CDC42BPG CCDC150 GGPS1 WRNIP1 CBR4 FAM120C DPM2 CBY3 PAFAH2 PPP4R3B GDAP1 TSNAXIP1 RANBP10 ABCF2 ZNF383 PACC1 EML6 TBX6 TRMT10B CALR3 CMAS BICD2 PA2G4 CLDND1 LRRC75B
PRIM1 KBTBD7 SCRIB KLHL24 SPAG8 SMIM26 GRK4 CCPG1 PIERCE2 CHEK2 ZNF24 ZSCAN22 THOC3 FER1L5 SHMT2 DCPS TTC13 ARV1 EIF3CL ASB13 ABHD16A MTMR6 NUTF2 CAPN15 ACTMAP
CALCOCO1 TMEM258 POLR1B EDEM3 TMEM11 PLA2G1B KRABD1 MMACHC SMARCC1 CCDC191 TBC1D23 ZNF879 PLD3 ENY2 TBC1D31 ZNF692 CTCF RPL18A INO80E BBS9 GPBP1L1 DQX1 TMEM245 ZNF277 DOCK4
CRYZL1 IFNB1 GTSE1 FDPS DRC7 IFNAR2 TROAP SAP30 PACRG PRKN PMPCA ENTR1 TTLL13 CEP290 TMTC3 WASHC3 PTDSS2 RIC8B GNAI2 BCAM DCTN2 GRHPR STAU1 ZNF146 PPP6R3
SMIM17 LATS2 AIRIM TRAIP GPT2 RPS27A DPH7 APLP1 SGK1 TWNK CASTOR2 TSACC CCT3 CPED1 TMEM161A GTPBP2 FMNL2 TOMM70 PNLIP MYCBPAP MBD5 POU6F2 PMAIP1 TADA3 ARPC4-TTLL3
STRIT1 MTRR GPR142 SERPINE3 COIL SAP130 CPNE8 TULP2 GOSR1 PCGF6 HMG20A RPL35 LOXHD1 RSPH9 ACAD11 CNTN5 MMS19 PDCL2 NCOA3 GGH DCLK1 GSPT1 SCN4A NEDD8 DYNC2LI1
KAZALD1 KLHL28 TOGARAM1 EIF1AD MANF CLCN7 AVPR1B SKA3 MRPL57 PDILT CASTOR1 OIP5 BRD3 TMTC4 TRIM45 ZBTB12 CHRM1 FIG4 CD276 FANCA TMPRSS9 POFUT2 ZNF853 ARSK SKIC3
NFAT5 ABCC5 PPM1B ITPRID1 SLCO1A2 HILPDA ADH7 CSNK2A2 CNPY2 CRYGN STRA6 PXMP2 HTR3A AWAT1 GPR34 PCBD1 PIK3IP1 DDRGK1 CELA3A ZNF474 PGRMC2 MASP2 ZP2 NME6 PRR5L
RAET1G MANEA ARL4D IPMK PAM16 LINC02610 SLX1A CLEC12B KLHL12 MYH7B CCDC28B KANSL1 MDGA1 CFAP73 YARS2 PRDM12 CAB39 TAS1R1 LY6G6F MORC2 STMP1 SFXN2 PARVB CREBRF RAB6B
AKIRIN1 SPAG1 TMEM63A GPATCH3 KREMEN2 NENF ITGAL STARD4 PHACTR3 PAMR1 OSBPL2 PTPN1 TPO SNTB2 IL25 SNX25 CFAP97 KCNJ2 CALY SHLD1 COQ7 LAMA4 SRP9 MEIS1 COL1A1
TRPM2 LRP12 FAM13B BIRC5 TRIM67 PRSS51 TBC1D8 TFPI COL5A2 DNASE1L3 DTYMK OR6B3 ZNF25 SF3A3 SCUBE3 PDCD5 WDR11 MADCAM1 CD79A SH2D4B HMMR JTB PLD6 GPR19 CHAC2
FBLN2 OCRL ELL3 KDM3A CALHM6 WDR5B RPP25 HBQ1 TEX44 SMC4 IFT80 RCOR2 ZBTB8B MTMR4 GRB2 ERICH5 TRAPPC6A BLOC1S3 NLRP2 TSSC4 ARSA MAIP1 KRTAP27-1 KLHL20 RBBP9
DDI1 SEMA6A FAM47E-STBD1 CFAP144 TMEM270 ASPG NDUFB11 MAB21L3 MIDEAS CD7 EPS8 GUSB AREG USP32 VPREB1 ADGRD1 PRDM8 PPIL3 MTMR10 DSN1 NMRK2 KIFC1 STAT1 ACADVL MTG1
MAPK7 RABEPK CCDC62 CCR9 ABT1 NRF1 DCN TMEM132A SHC1 TRIM32 MYLK3 SH2D4A TP53TG5 DUOX2 OR2D3 TIA1 CYBRD1 CAGE1 PRSS56 RIOK1 CLSTN2 BZW2 SLC35F1 PRM2 IPO4
NICOL1 SLC22A17 BRD8 KIF20A OTULINL KPNA7 ARPC1A SELE DRC9 EOLA2 CDKN2AIP LOC124905743 AADAT ADAM28 PID1 RPL3L CIMIP2C EMB HNRNPR RPS6KB2 GPRC5C PLD4 MCTS1 RHOXF1 CNPY4
TAF6 TTBK2 CLTRN SOCS6 PPA1 OR51G2 NLRP6 HMCN1 TREML2 TMEM62 LRRIQ3 OR7G1 FPGT MPHOSPH6 CCIN OR1A2 NDUFAF5 ESF1 GATA4 MYCT1 KCNT1 OOSP1 ALKAL1 SV2B RAB4A-AS1
NCAM1 SCGB3A1 GNAI1 FRG2C PCDHB16 KIRREL3 RABEP2 CAMK2A TDRD5 MYH3 PPP2CA OR7A17 NDUFS5 CHRNA10 TLR4 PFAS SP6 DERL3 TGFB1 PARD3B ZSCAN10 TYW3 PTGES2 RIPK3 TESC
FGF22 SLC11A2 LY6G6C MPIG6B FAM161A LY86 DTD1 EMP1 GPBP1 RBPMS ATP6V1F GINS2 EVA1B TBC1D25 GPD1L TMEM114 ZNF44 FXYD1 PIDD1 CEP63 NFX1 TRUB2 SMIM29 ZNF787 MPC1L
ZBTB32 SESTD1 DCUN1D2 SLC9D1 FAM151B SDHB DEFB116 VPS37B RPUSD4 SIRAL1 COQ10A S1PR5 LCMT2 MAPDA ST8SIA2 PMEL CC2D2B DDX24 SLC34A3 ATAD3A CATSPER1 FIGN SLC5A12 CLDN3 CIAO3
TNFAIP8 KIAA0319 TGDS TRIB1 ASB6 RIN3 DNLZ RASSF9 MOG ASCL5 CNPY3 CROCC2 CDC25B EMCN ADAT3 IFNL2 MUS81 TRIM14 MICAL2 TMEM52B DENND1C TP53INP2 SIRT1 SYTL4 PRM3
KLHL41 MAP3K11 PCNX3 HTATSF1 DEFB4B ANKK1 RIMKLB CD101 PIP4P1 SAR1A TET3 WDR19 SLC38A6 ITGA10 TM4SF4 TRMT5 CHUK UGT2A2 UBL4A PCDHGB7 RBM28 CCT8 OR5D3 FAM169A NCBP3
CIDEA MOSMO CCDC59 METTL25 HIF1AN FAHD2A FCHSD1 S100Z ZC3H18 PRSS57 STK32A YIPF2 TIMM29 UCHL1 ASCC1 CETN3 ANAPC16 INAFM2 FNDC8 NCOA4 PFDN6 ARHGEF10 TMEM95 KLRK1 NUBP2
ATP5MGL A4GALT SIDT1 ARMC2 UCP1 ZMYND8 KNL1 TFIP11 SLC7A8 SERPINB3 PTBP2 BMF METTL18 COLEC11 FIRRM ATP5F1E DCAF10 NTN5 ESYT2 PROZ UTP20 SMPX SPATA24 ENTREP2 PPP1CB
DDX10 AQP4 UBE2V2 BORCS6 KYAT3 NAA80 PTPRE SLC23A1 CLVS2 SNRPD2 ARB2A CREB3L2 NEIL3 AGFG2 SEC14L4 SMAD3 LZTR1 PPP1R37 LYRM2 RSKR TEAD4 MICALL2 PXT1 DYRK2 PDLIM2
ADAMTS16 GP9 NIFK BRIP1 MPZ HSH2D NRGN IMPDH1 CCNG2 RDH11 KLHL34 GATAD1 RANBP3L SDHA CCDC127 LSM8 FBXO4 FAM135A PTCH2 RPH3AL ALDH9A1 TAF1A RPL7A MED22 SUN5
PNPLA7 LGALS3BP PIMREG KRTAP13-2 SLIT3 ELMO1 PPME1 C2CD3 DNAJB1 SELENOK TRIM69 GLRX IRX2 SQOR ARHGAP21 C2CD2L ETHE1 ZNF575 KRT16 SLC37A1 DMAP1 RP1L1 KCNF1 SUSD1 CES5A
KRT1 BEST2 CHRNA4 SDC2 MOB1A MTHFD2 BAD GPHN AQP6 ZNF771 SRGAP2 VSTM2L MAGT1 SMIM1 CHMP1A GOLGA3 SPINT4 EPAS1 ANKMY1 CSMD2 GLOD5 TUBA8 SUFU YAP1 TMEM87B
THRAP3 CPTP NLRC3 MFAP3L ZFP3 ARL2 MUSTN1 PHF8 HSD17B6 ADGRV1 PCYOX1 SYT13 SF3B1 UBE2G1 SLC35G1 SPINK4 IL22RA2 CCDC73 BMP7 UTP11 TMEM26 TSR2 RABGGTB CHLSN CA5B
PEAR1 XK CD300LB CSF2RA GABPB1 RNF220 NPS DNAJC27 WDR20 DOCK2 SFR1 CEP41 TNFSF18 SDR9C7 OS9 RASGRP4 SH2D3C PIK3CB SPTSSA TCF7L2 FBL NDUFAB1 FOLH1 ZNF185 DNAJC11
RYR2 PON1 ENO4 COPS5 CSPP1 EML1 NSUN5 ACAA1 KIF18B SAP30BP RECQL5 VWCE SMLR1 UQCRQ ERC2 ITIH5 CENPN USP2 MTCH1 WTAP ATG10 HDHD2 DNAJC5B BCAN ZMYM2
KLHL27 PHACTR4 GPAM TEP1 SBK2 MRPL42 MREG MRPL4 QRSL1 PPP3CA MMP12 WRAP53 CXXC1 PFDN1 NR2C2AP TLE6 PLA2G2C HM13 EXO5 TYW5 RAB33B TRPM3 FOXA1 COASY RPL23A
LRPPRC SNTA1 MAP10 RAVER1 NDUFB1 GRIN2D MUTYH TOE1 TMED6 METAP2 AK1 S100A2 KDELR1 MPP4 SPATA6 CDR2L SNX27 POLM BEX4 SLC7A1 DNAJC24 TIMM8A SERPINB8 CTNNA1 PSMD14
MYOM1 NAAA THG1L RPL14 BAG1 NOP58 SRSF1 STK38L ZNF212 GRIK5 TRIM65 MEIOSIN ZYG11B NAF1 OR52B4 AMN1 PTS ATG16L1 MYEF2 KDM4A CRTAM GPR119 CRX KLF17 TMEM38B
PRPS2 HYKK LSP1 GKN1 MUC13 IKZF3 RIPK4 ADCY8 HTRA1 FCF1 IGDCC4 EPPK1 AREL1 TNP2 NPAS3 ITIH6 DPYSL2 DSTN TTYH1 SCYL1 IGF2BP3 NECAB1 AGER ATP13A1 BTBD8
NR1H3 ACP2 CLEC4F GNB2 SLC37A2 KLC3 MESP2 HHLA1 NRSN1 WFDC12 SLC7A9 SPINK14 SAP30L TSPAN6 IKZF4 NUP210L RUNDC3A COL20A1 ORAI2 EPHA1 CORO7-PAM16 RPL36 NR2C1 SUCLA2 GJC2
JPH3 CEACAM21 RRM1 ARL10 KLK12 YJU2B RGS4 SARS1 ILDR1 SEZ6L2 APOF CWC25 MAPK1IP1L DDIT4L NCAN GAREM1 CDY2A SHC3 CNTN3 KLHDC7B OR14J1 GABRA4 TXNDC15 ATMIN GPATCH2
ECM2 HOMEZ DCK PCDHGC5 SHLD3 WDR62 INTS4 CCL3 ARID4B ANKEF1 NPM3 USP25 NUP107 NEK9 MANSC4 PPFIA3 CHI3L1 CDK2 DECR2 TYRP1 MTNR1A SLC71A2 FLCN CRLS1 GPR61
DENND1A KCTD5 AQP9 MTBP JCAD FLT3 SMIM35 PRELID2 CDC25C CTR9 GPR83 YBX3 FER CD2BP2 C1D ERP44 MED10 MICA HOXD12 ASB11 ANO6 PCDHAC2 TPD52L2 FMNL3 SAMHD1
RNASE1 TMSB4Y PCP2 SLC35E4 ATG7 MLC1 CAPRIN2 USP39 PFKFB4 RNASEH2A PTDSS1 ANKRD13B PRDX2 MTERF3 RNF43 DEFB103B ADAMTSL4 OR5F1 CD44 MCF2 RPRM EMC10 GARIN5A AGPAT2 KMT2B
KRT6C HS3ST4 TERF1 GGNBP2 CDC5L LRRC63 NME7 WRN MAGOHB AIFM3 SACS HTR4 PADI2 RNF38 FERMT3 DBNDD1 SIRT2 ARID5B BRCA1 ACOD1 FBXO36 SEMA4B BECN1 ECE1 LRRC3B
STAT2 IL24 MRPS21 CXXC5 RCC1L TSPAN9 NUDC ZBTB42 HHIPL1 GPAT2 GPER1 MVP ZNF518A NFE2L2 STMND1 TNFAIP3 PTPRH CAPN5 HDAC8 GRIK1 HAUS7 IL36B HES3 SLC67A2 ZGLP1

Link: https://ncbi.nlm.nih.gov/gene/59016
